# Pias4 (protein inhibitor of activated STAT 4)

Organism: Mus musculus
Source: RegNetwork

Targets (12):
Lef1, Plagl2, Rela, Stat1, Stat2, Stat3, Stat4, Stat5a, Stat5b, Stat6, Trim32, Trp53
